Organism: Homo sapiens
Source: Gene Ontology annotations
Aspect: molecular function
Evidence codes: IBA biological aspect of ancestor

Genes annotated directly (3):
- PMCH (pro-melanin concentrating hormone): enables, IBA
- PMCHL1 (pro-melanin concentrating hormone like 1 (pseudogene)): enables, IBA
- PMCHL2 (pro-melanin concentrating hormone like 2 (pseudogene)): enables, IBA

GO term: type 1 melanin-concentrating hormone receptor binding
Binding to a type 1 melanin-concentrating hormone receptor.
Identifier: GO:0031777
Parent terms: is a melanin-concentrating hormone receptor binding
